Organism: Homo sapiens
Source: GeneSigDB
Tissue: Skin
Study organism: Human
Platform: affy_U133Plus2
Source paper: PMID 18794103, Table31

Genes (21):
- IFIT3 (interferon induced protein with tetratricopeptide repeats 3)
- LGALS3BP (galectin 3 binding protein)
- EIF2AK2 (eukaryotic translation initiation factor 2 alpha kinase 2)
- SPTLC2 (serine palmitoyltransferase long chain base subunit 2)
- FAS (Fas cell surface death receptor)
- NFIL3 (nuclear factor, interleukin 3 regulated)
- TREX1 (three prime repair exonuclease 1)
- ISG20 (interferon stimulated exonuclease gene 20)
- RP4-781L3.1
- OASL (2'-5'-oligoadenylate synthetase like)
- GCH1 (GTP cyclohydrolase 1)
- PML (PML nuclear body scaffold)
- ZCCHC2 (zinc finger CCHC-type containing 2)
- TAP1 (transporter 1, ATP binding cassette subfamily B member)
- USP18 (ubiquitin specific peptidase 18)
- PARP12 (poly(ADP-ribose) polymerase family member 12)
- IRF7 (interferon regulatory factor 7)
- IFI44 (interferon induced protein 44)
- MT1E (metallothionein 1E)
- MT1H (metallothionein 1H)
- SHFL (shiftless antiviral inhibitor of ribosomal frameshifting)

Signature: Skin_Zimmerer08_23genes_InVitrovsInVivo
Table 3. Comparison of gene expression profiles after in vitro and in vivo treatment of patient PBMCs with IFN-a-2b
